# magnesium ion binding

Organism: Mus musculus
Source: miEAA, miRPathDB GO Molecular function mature

microRNAs (3):
- mmu-miR-582-3p
- mmu-miR-33-5p
- mmu-miR-127-3p
